Lachesin subfamily of wirins (LAC)
Drosophila melanogaster, FlyBase gene groups

Identifier: FBgg0001383
Parent terms: subgroup of Wirins (WRN)

Members (1):
- Lac (Lachesin)
